CSF1-CSF1R complex
Canis lupus familiaris, Gene Ontology annotations

A protein complex consisting of a macrophage colony-stimulating factor (CSF1, also called M-CSF) dimer bound to a dimerized receptor (CSF1R, also called FMS). Receptor dimerization requires the presence of the ligand.

Identifier: GO:1990682
Synonyms: CSF1:C-FMS complex; M-CSF:FMS complex; macrophage colony-stimulating factor:receptor complex
Parent terms: is a protein-containing complex
Aspect: cellular component
Evidence codes: IBA biological aspect of ancestor; IEA electronic annotation

Genes annotated directly (2):
- CSF1 (colony stimulating factor 1): part of, IEA
- CSF1R (colony stimulating factor 1 receptor): part of, IBA; IEA
